# COUMARIN-3-CARBOXYLIC ACID

Organism: Homo sapiens
Source: Probes & Drugs

Targets (17):
- AMPC: biochemical pActivity 4.25
- CA1 (carbonic anhydrase 1): biochemical pActivity 5.03
- CA12 (carbonic anhydrase 12): biochemical pActivity 5.54
- CA13 (carbonic anhydrase 13): biochemical pActivity 4.69
- CA14 (carbonic anhydrase 14): biochemical pActivity 5.09
- CA15: biochemical pActivity 5.06
- CA3 (carbonic anhydrase 3): biochemical pActivity 5.18
- CA4 (carbonic anhydrase 4): biochemical pActivity 5.01
- CA5A (carbonic anhydrase 5A): biochemical pActivity 5.35
- CA5B (carbonic anhydrase 5B): biochemical pActivity 4.46
- CA6 (carbonic anhydrase 6): biochemical pActivity 4.12
- CA7 (carbonic anhydrase 7): biochemical pActivity 5.21
- CA9 (carbonic anhydrase 9): biochemical pActivity 5.19
- GPR35 (G protein-coupled receptor 35): cellular pActivity 4.02
- MAOB (monoamine oxidase B): biochemical pActivity 7.76
- RORC (RAR related orphan receptor C): biochemical pActivity 5.85
- TSHR (thyroid stimulating hormone receptor): biochemical pActivity 4.7
